ARMCX6 (Homo sapiens): relations recorded in MSigDB transcription factor motif sets

ARMCX6 has its expression controlled by ARNT; CREB1; E4F1; FOXO4; GTF2A1; GTF2A2; IRF1; IRF7; IRF8; MEF2A; MYC; SOX5; SREBF1; STAT1; STAT2; TCF3; VDR.